Set: endomyocardial fibrosis
Species: Homo sapiens
Database: Harmonizome dataset DISEASES Text-mining Gene-Disease Association Evidence Scores
Set type: disease
Association: gene-disease associations from automated text-mining of biomedical literature
Measurement: association by text-mining

Genes (15):
CLCN1, FIP1L1, PDGFRA, SCX, FGF9, RNASE3, EPX, CCL18, NR0B1, IKBKG, MGAM, FLNC, IL5, DMD, IFNA2
